GO term: fatty-acyl-CoA synthase activity
Species: Aspergillus nidulans FGSC A4
Database: Gene Ontology annotations
Description: Catalysis of the reaction: acetyl-CoA + n malonyl-CoA + 2n NADH + 2n NADPH + 4n H+ = a long-chain acyl-CoA + n CoA + n CO2 + 2n NAD+ + 2n NADP+.
Identifier: GO:0004321
Synonyms: fatty acyl CoA synthase activity
Parent terms: is a acyltransferase activity, transferring groups other than amino-acyl groups
Aspect: molecular function
Evidence codes: IEA electronic annotation; ISS sequence or structural similarity

Genes annotated directly: enables, IEA; ISS (6):
pkiC, ANIA_07873, stcK, pkiB, ANIA_07880, stcJ

Genes annotated directly: enables, IEA (4):
ANIA_07855, ANIA_07856, ANIA_09407, ANIA_09408
